Gene set: PMC5642705 SF5
Species: Homo sapiens
Database: Enrichr library PFOCR Pathways 2023
Study: PMC5642705
Set type: genes read from a pathway figure of a published paper
Resource: https://pfocr.wikipathways.org/

Genes (20):
IFIT1BL2, MX1, IFNB1, MX2, IFIT1, CCL12, IFIT1BL1, IL1A, IFIH1, CCL22, TLR2, IFI44, CXCL2, CXCL1, CCL2, CCL7, TRADD, CXCL3, CCL4, FADD
